GO0005099 ras gtpase activator activity
Mus musculus, miEAA, miRWalk GO mature

microRNAs (15):
mmu-miR-103-3p, mmu-miR-128-3p, mmu-miR-137-3p, mmu-miR-149-5p, mmu-miR-15a-5p, mmu-miR-17-5p, mmu-miR-1a-3p, mmu-miR-223-3p, mmu-miR-24-3p, mmu-miR-301b-3p, mmu-miR-34b-5p, mmu-miR-541-5p, mmu-miR-758-3p, mmu-miR-7b-5p, mmu-miR-9-5p
